microRNA set: KHSRP
Species: Homo sapiens
Database: miEAA, TransmiR Transcription factors precursor

microRNAs (2):
hsa-let-7c, hsa-let-7b
